# CEPshVR

Organism: Caenorhabditis elegans
Source: WormBase anatomy annotations

Cephalic sheath, sheet-like processes envelop meuropil of the ring and part of ventral ganglion

Genes expressed here (11):
- glt-1 (Excitatory amino acid transporter): WBPaper00056619 | enriched, WBPaper00056619; WBPaper00061651
- hlh-17 (Helix-loop-helix protein 17): WBPaper00026651; WBPaper00031917 | enriched, WBPaper00056619; WBPaper00061651
- inx-11 (Innexin;Innexin-11): WBPaper00034741 | enriched, WBPaper00061340
- inx-13 (Innexin): WBPaper00034741 | enriched, WBPaper00061651
- inx-3 (Innexin-3): WBPaper00034741
- inx-5 (Innexin-5): WBPaper00034741 | enriched, WBPaper00061340
- nas-11 (Zinc metalloproteinase nas-11): WBPaper00035910
- nhr-57 (Nuclear hormone receptor family member nhr-57): WBPaper00003754
- prkl-1 (LIM zinc-binding domain-containing protein): uncertain, WBPaper00044287
- ptr-10 (SSD domain-containing protein): WBPaper00031917 | enriched, WBPaper00061340
- sng-1 (Synaptogyrin homolog 1): WBPaper00039786

Genes expressed here: enriched, WBPaper00056619 (410):
K09D9.1, plc-2, aman-2, dsh-1, rgs-1, C02B8.6, acr-21, apb-3, tent-5, Y71H2AM.6, abt-4, ZC239.3, hsp-70, sad-1, ctf-8, rrc-1, snf-11, rap-1, arrd-26, unc-84, ceh-6, gly-2, Y34B4A.4, rpn-11, nhr-228,
gst-9, acy-1, lec-8, vab-15, nhr-210, scd-2, cept-1, valv-1, F35C11.3, nas-39, egl-19, atf-2, fipp-1, sike-1, C52B9.8, cav-2, unc-44, ephx-1, lgc-36, F10E7.9, jac-1, lron-5, rsef-1, M02B1.3, asp-4,
K01A12.3, spc-1, skr-21, nhr-115, mbd-2, tag-115, paic-1, let-502, ecps-1, ttyh-1, acs-4, mbl-1, nhr-95, cav-1, fut-8, sel-10, itr-1, C33G3.6, knl-2, lec-11, let-607, T04F3.4, cdk-4, sorf-1, mbr-1,
apt-9, odd-2, F13A7.11, C40A11.3, dhc-1, ptd-2, viro-2, K08E4.2, mrck-1, rskd-1, W08E3.4, trpl-2, rund-1, srdf-3, atg-4.1, tag-343, C56A3.4, mab-20, srdf-2.2, ari-1.4, K08D8.6, nfyc-1, lgc-38, H27A22.1, F26E4.3,
T23G11.4, ncbp-1, mlc-7, hum-2, unc-71, glb-16, vab-10, Y37F4.6, gid-1, pup-3, ipla-1, nlr-1, elks-1, lec-3, glct-6, ZC373.5, nhr-183, lec-10, plc-1, gogo-1, daf-16, acr-2, ral-1, citk-1, unc-3,
gab-1, erm-1, ndx-8, mocs-1, lrp-2, C49C3.9, F57B9.3, slo-2, rilp-1, W04C9.5, cdk-8, cyb-1, abhd-5.2, tes-1, T07D3.5, F11C1.7, apm-3, elt-3, Y34B4A.2, F54D1.6, mix-1, nhr-231, arrd-7, C07A4.3, C18B2.4,
cest-32, seld-1, pho-12, psme-4, nhr-203, T09B9.4, pigm-1, kola-1, cec-1, R10F2.6, ncap-1, F13B12.6, gad-3, twf-2, C09E8.1, arrd-17, tank-1, K08F9.3, nhr-56, C49G7.7, twk-29, pigk-1, Y110A7A.9, cdk-11.1, F35C11.2,
irx-1, tgs-1, decr-1.3, F26F4.8, nhr-178, hsp-25, max-1, clip-1, C53D5.5, ptp-3, pif-1, oga-1, Y18H1A.11, otpl-3, C53D6.6, hlh-32, snpn-1, vps-45, cdc-5L, F54E4.4, C40A11.4, rsf-1, unc-4, gst-6, tbc-2,
nrfl-1, rabr-1, ptb-1, fath-1, cpr-3, ant-1.2, R03H10.6, zig-1, cel-1, dhhc-9, memb-2, panl-2, gnrr-2, cgef-1, F44E5.5, rpn-2, such-1, rod-1, unc-2, ccb-1, obr-1, exc-6, acs-22, pdzd-8, kap-1,
B0244.15, nhr-104, pacs-1, pold-2, Y73B3A.3, K08D8.4, vps-18, C49G7.10, gst-22, T19D12.4, dhs-26, bltp-3B, dli-1, rhgf-1, clec-162, golg-2, faah-1, Y51H4A.13, hil-6, ceh-44, hum-5, K07C11.7, rgef-1, nhr-110, ttll-5,
nhr-47, C32H11.3, C18D4.4, taf-5, C03H12.1, tex-2, lpd-3, use-1, W04B5.3, elo-7, paqr-1, lron-11, ire-1, acy-2, aip-1, uggt-1, nhr-207, C47G2.4, rpt-1, jkk-1, clc-1, gpa-2, hmg-1.2, ver-3, Y47G6A.5,
ncs-6, C05E11.3, snpc-1.1, cdf-1, him-1, dgn-1, gst-44, itx-1, gck-1, hlh-31, swsn-4, pin-2, cic-1, evl-18, vps-41, crml-1, metl-9, Y57G11C.22, hst-2, C56G2.15, flap-1, ztf-11, tpra-1, cng-3, adr-1,
C09F5.3, C53C11.5, gcp-2.2, pptr-2, mrp-1, zwl-1, rabr-2, lgc-31, hcp-6, hsp-4, cyn-8, twk-13, C49G7.12, ubh-1, Y73F8A.5, ZC239.4, fndc-1, snx-27, cids-2, T05C12.1, glb-32, F44E5.4, kin-18, T07D3.4, ifc-2,
ZC328.3, lin-11, ipla-2, kdin-1, unc-116, Y39E4B.5, unc-36, cest-8, rom-1, xbp-1, H40L08.1, Y39A3A.3, citk-2, eng-1, acl-12, Y42A5A.1, ifa-4, ric-19, frm-10, T14B4.3, asp-8, suf-1, gpa-10, C40A11.6, kcnl-1,
ina-1, F47D12.3, tig-2, cest-26, tbc-16, F09G2.8, plp-2, cpd-2, ggtb-1, asp-7, ZK973.11, mau-8, lin-2, tbc-18, lec-12, tag-180, rfl-1, eor-1, sti-1, C44B12.6, unc-16, gls-1, Y119C1B.3, Y24D9B.1, dhs-22,
tmed-13, ace-2, mec-6, T02C1.2, bra-1, stim-1, nhr-117, stau-1, rpa-4, igcm-3, nhr-275, F38E9.1, swsn-9, tbc-6, tat-5, nhr-232, pde-3, C14B1.3, C10C5.4, fos-1, ham-1, gst-16, ham-3, sir-2.1, nmgp-1,
rgs-5, nhr-208, twk-3, tag-191, R12C12.6, unc-54, pcdr-1, lec-9, grp-1, C23H4.6

Genes expressed here: enriched, WBPaper00056619; WBPaper00061340; WBPaper00061651 (11):
let-4 nex-3 kcc-3 ifb-1 bug-1 aqp-7 K09G1.1 F31D5.2 gst-21 F59F5.7 add-2

Genes expressed here: enriched, WBPaper00056619; WBPaper00061651 (8):
cka-1, fdgt-1, gst-12, H14N18.4, irk-3, ntfc-1, T05A1.5, vha-5

Genes expressed here: enriched, WBPaper00056619; WBPaper00061340 (15):
abts-4, C08G9.2, clr-1, djr-1.2, F21D5.9, fmi-1, gmeb-3, hgap-2, igcm-4, lipl-6, nas-13, plx-2, snf-1, T19C3.4, vang-1

Genes expressed here: enriched, WBPaper00061340 (229):
aat-3 acy-3 atf-8 bed-3 blmp-1 C01B10.11 C01F1.5 C04C11.1 C05D9.4 C06A6.7 C06E4.2 C07A9.12 C09F12.2 C09F5.1 C10E2.2 C11E4.6 C11H1.7 C11H1.9 C13F10.5 C13F10.6 C15F1.2 C23H3.2 C27B7.9 C29E4.9 C30F12.5
cbd-1 cdh-3 ced-6 ceh-18 ceh-30 ceh-31 cepr-104.2 chdp-1 che-14 cima-1 clc-2 clc-5 clc-8 clec-266 clec-65 cnx-1 col-177 col-61 cpr-5 cutl-21 cutl-24 cutl-28 D2030.12 D2096.10 dap-1
ddo-3 dhs-27 dis-3 drn-1 dyf-4 eak-6 egg-6 egl-38 exc-7 F08G12.11 F10G8.2 F11E6.8 F13E9.11 F13G3.7 F13H10.6 F15B9.6 F16F9.4 F18C5.10 F21G4.1 F28F9.3 F31A3.5 F32D8.3 F34H10.3 F35D2.3 F44D12.6
F46C3.2 F46G11.2 F48C5.2 F49C5.12 F52C9.5 F53B3.3 F53E4.2 F54E4.3 F55D12.1 F55G1.15 F56H11.2 famk-1 fbxb-101 fbxo-11.2 fmil-1 fmo-2 fmo-4 fox-1 frl-1 fut-6 gcy-22 gldi-7 gln-6 gnrr-6 gpx-5
grl-1 gst-35 hhat-2 his-48 his-66 hot-4 hot-6 hrg-1 hsp-43 htp-3 hum-10 K02E10.6 K02G10.5 K12G11.6 K12H6.7 klc-1 kxd-1 let-653 lfi-1 lgl-1 lim-7 lin-24 lron-14 ltd-1 M05B5.3
M117.1 M176.5 mab-21 mab-31 magu-2 mboa-1 mlt-7 mup-4 nas-12 nhr-180 nhr-221 nhr-23 nhr-55 nhr-58 nmrk-1 npr-36 nrf-6 nssp-16 nsy-4 obr-2 pac-1 pbo-5 perm-5 phlp-2 pqn-83
ptr-15 R05G6.10 R09A8.5 R11G1.2 rdy-2 rgs-7 rig-4 rin-1 riok-1 rme-8 sax-7 scly-1 sel-2 sel-7 sma-3 soap-1 srd-54 srg-22 srlf-31 sru-27 srx-42 srx-76 sul-3 swah-1 syx-2
T01D3.3 T02E9.6 T03D8.6 T04C12.8 T04G9.4 T05H4.11 T07F12.1 T09B9.1 T10B10.8 T10B5.10 T10C6.10 T15B12.1 T19C4.5 T23B3.2 T23F2.3 T28F12.1 trpa-2 tsp-9 tth-1 txt-3 uig-1 unc-62 unc-83 vab-1 vab-9
W02B3.7 W03G11.4 W04A8.4 wrk-1 Y110A2AL.4 Y22D7AL.6 Y37A1A.4 Y37D8A.3 Y37E11B.2 Y40A1A.3 Y46H3C.7 Y49E10.10 Y50D4A.10 Y51H7C.12 Y57G11C.31 Y65B4BL.3 Y71F9AL.8 Y71F9B.13 Y71G10AR.4 Y80D3A.8 ZC412.10 ZC84.7 zfh-2 zig-8 ZK512.10
ZK546.2 ZK896.1 ZK896.5 zmp-5

Genes expressed here: enriched, WBPaper00061340; WBPaper00061651 (42):
- lgc-27 (Neurotransmitter-gated ion-channel ligand-binding domain-containing protein)
- T01C8.2 (PHB domain-containing protein)
- glb-1 (Globin-like protein)
- pugs-4 (C6 domain-containing protein)
- C26B9.3 (uncharacterized protein)
- T19D12.6 (Laminin G domain-containing protein)
- T13C2.2 (uncharacterized protein)
- H05C05.4 (DUF2650 domain-containing protein)
- W09G12.10 (uncharacterized protein)
- K09F5.6 (Protein tincar)
- lpr-3 (Lipocalin domain-containing protein)
- ttr-31 (Transthyretin-like family protein)
- M03E7.2 (uncharacterized protein)
- F40H3.3 (uncharacterized protein)
- pqn-35 (Prion-like-(Q/N-rich) domain-bearing protein 25)
- lact-2 (Beta-lactamase domain-containing protein 2)
- mltn-13 (MLt-TeN (mlt-10) related)
- aff-1 (Cell fusion protein aff-1)
- lpr-4 (Lipocalin domain-containing protein)
- lpr-6 (LiPocalin-Related protein)
- mam-8 (MAM domain-containing protein)
- lpr-1 (Lipocalin domain-containing protein;Lipocln_cytosolic_FA-bd_dom domain-containing protein)
- W06A11.1 (Protein quiver)
- Y32G9B.1 (DUF148 domain-containing protein;Ntox28 domain-containing protein;STI1 domain-containing protein)
- C07E3.8 (DUF223 domain-containing protein)
- gst-10 (Glutathione S-transferase P 10;glutathione transferase)
- hhat-1 (Protein-cysteine N-palmitoyltransferase HHAT)
- F32A5.4 (uncharacterized protein)
- T04C12.11 (LITAF domain-containing protein)
- ugt-50 (Putative UDP-glucuronosyltransferase ugt-50;UDP-glucuronosyltransferase;glucuronosyltransferase)
- lact-1 (Beta-lactamase-related domain-containing protein)
- ctsa-3.2 (Serine carboxypeptidase ctsa-3.2)
- aqp-2 (Aquaporin-9)
- R08A2.5 (START domain-containing protein)
- nkb-3 (Sodium/potassium-transporting ATPase subunit beta;putative sodium/potassium-transporting ATPase subunit beta-3)
- pros-1 (Homeobox protein prospero homolog 1)
- ifa-1 (Intermediate filament protein A;Intermediate filament protein ifa-1)
- F38B2.4 (Adenylate kinase isoenzyme 1)
- dbd-14 (DB domain-containing protein)
- hil-7 (Histone H1)
- inx-12 (Innexin-12)
- ttr-43 (Transthyretin-like family protein)

Genes expressed here: enriched, WBPaper00061651 (66):
- tbb-2 (Tubulin beta-2 chain)
- faxc-1 (Failed AXon Connections homolog;GST N-terminal domain-containing protein)
- R05A10.2 (Secreted phosphoprotein 1)
- F40F8.1 (UMP-CMP kinase;UMP-CMP kinase 2)
- F56A4.3 (GST N-terminal domain-containing protein)
- BE10.4 (DUF148 domain-containing protein)
- eat-6 (Sodium/potassium-transporting ATPase subunit alpha)
- mfsc-1 (Major facilitator superfamily (MFS) profile domain-containing protein)
- srlf-1 (SXP/RAL-2 family protein Ani s 5-like cation-binding domain-containing protein)
- aldo-2 (Fructose-bisphosphate aldolase 2)
- vha-10 (putative V-type proton ATPase subunit G)
- Y69H2.3 (Follistatin-like domain-containing protein;TIL domain-containing protein)
- Y39G8B.1 (NADP-dependent oxidoreductase domain-containing protein)
- C06E7.2 (uncharacterized protein)
- zipt-2.1 (Zinc transporter ZIP3)
- cal-5 (EF-hand domain-containing protein)
- ZK856.7 (uncharacterized protein)
- txt-17 (transcellular chaperone signaling (x)cross tissue)
- R01H10.4 (uncharacterized protein)
- F44E2.4 (LDL receptor domain-containing protein)
- ctc-3
- rrn-3.56 (rRNA)
- M60.4 (MARVEL domain-containing protein)
- pnp-1 (Purine nucleoside phosphorylase)
- nex-1 (Annexin)
- spig-1 (DUF4473 domain-containing protein)
- F46H5.3 (putative arginine kinase F46H5.3)
- dur-1 (Dauer Up-Regulated)
- gst-33 (glutathione transferase)
- gegf-1 (EGF-like domain-containing protein)
- ND1 (NADH dehydrogenase subunit 1)
- T04F3.1 (Aminotransferase class I/classII large domain-containing protein)
- gst-5 (glutathione transferase;putative glutathione S-transferase 5)
- T16H12.9 (uncharacterized protein)
- ZK1320.9 (Acetyl-CoA hydrolase)
- ctc-1
- gst-28 (glutathione transferase)
- brp-1 (uncharacterized protein)
- vha-13 (V-type proton ATPase catalytic subunit A)
- pmpl-1 (UPF0057 membrane protein F47B7.1)
- F59B1.8 (CHK kinase-like domain-containing protein)
- hprt-1 (Hypoxanthine phosphoribosyltransferase)
- ttr-18 (Transthyretin-like family protein)
- F25D1.5 (DeHydrogenases, Short chain)
- Y105C5B.5 (DUF4440 domain-containing protein)
- vab-3 (Paired box protein 6 homolog)
- cyp-33A1 (CYtochrome P450 family)
- atp-6
- ND6 (NADH dehydrogenase subunit 6)
- F14F9.8 (FIP (Fungus-Induced Protein) Related)
- B0252.3 (Major facilitator superfamily (MFS) profile domain-containing protein;Putative transporter B0252.3)
- ttr-15 (Transthyretin-like protein 15)
- C35C5.9 (Group-specific protein)
- rfip-1 (FIP-RBD domain-containing protein)
- C09D4.1 (putative MFS-type transporter C09D4.1)
- Y10G11A.1 (5'-nucleotidase)
- R09E12.9 (DUF4440 domain-containing protein)
- T19B10.2 (DUF19 domain-containing protein)
- K11H12.7 (Protein sleepless)
- ttr-51 (Transthyretin-like family protein)
- dhsl-4 (DeHydrogenases, Short chain)
- C45G7.13 (Ankyrin repeat protein)
- nlp-16 (Histidine-rich glycoprotein-like)
- timp-1 (NTR domain-containing protein)
- T05A7.7 (EB domain-containing protein)
- Y105E8A.13 (CSN8_PSD8_EIF3K domain-containing protein;Terminase small subunit)

Identifier: WBbt:0004923
Parent terms: is a embryonic cell; is a cephalic sheath cell; part of anterior ganglion (post); part of cephalic sensillum ventral right
